Thymic Carcinoma
Homo sapiens, DisGeNET, curated associations

UMLS: C0205969
Class: Neoplastic Process

Associated genes (7):
- TP53 (tumor protein p53): score 0.56; CGI, CTD; 1 papers
- KIT (KIT proto-oncogene, receptor tyrosine kinase): score 0.40; CGI; 0 papers
- CDKN2A (cyclin dependent kinase inhibitor 2A): score 0.32; CTD; 1 papers
- HRAS (HRas proto-oncogene, GTPase): score 0.31; CGI; 0 papers
- BAP1 (BRCA1 associated deubiquitinase 1): score 0.31; CTD; 1 papers
- CYLD (CYLD lysine 63 deubiquitinase): score 0.30; CTD; 1 papers
- PBRM1 (polybromo 1): score 0.30; CTD; 1 papers
